# cns

Organism: Homo sapiens
Source: Harmonizome dataset GeneRIF Biological Term Annotations
Set type: biological term
Association: gene-biological term associations from literature-supported statements describing functions of genes
Measurement: association by literature curation

Genes (231):
CXCL13, TGFB1, IL1RAP, CD274, CX3CL1, GLUD1, MMP7, CTLA4, ZBTB16, FOXP2, TIMP2, ANKH, TSC1, OCLN, GRM5, MTHFR, CCR6, EGFR, SLC16A2, ITGAX, MKI67, DGUOK, SOCS3, CCL20, LIMS1,
NRAS, S1PR2, PTPRZ1, CCR5, IL10, MYCN, GABARAPL1, MGMT, ERBB2, MMP1, NPHP3, MMP2, CD163, IL6, GHRL, ECRG4, KCNK9, MOG, LRP8, RNLS, VEGFA, VHL, S100B, CCL19, CGB3,
BCL2A1, CARD11, VEGFC, APOA1, FOS, HMOX1, PSEN2, DMD, GSTP1, GLI3, RTN4, CNTF, SELPLG, TSPO, TMEM67, CACNG3, SLC6A8, NACC1, KLRK1, ATXN7, IDS, NEFL, ITGA4, CCR2, CKB,
TNFRSF21, BSCL2, PDCD1, TNC, TSC2, MFN2, HLA-DRB1, CACNG4, SPP1, QKI, FAS, PECAM1, JUN, GABARAP, TTR, GJB1, CLDN6, FGF14, ALDH1L1, AQP4, CD19, PCNA, MPZL2, MAOA, CSPG4,
NR1I2, CD47, GCH1, PTGS2, CLP1, SMARCB1, PDCD1LG2, HPX, PRNP, CCL18, MYCBP2, TNFSF13B, GJD2, TACR1, IGFBP2, NUMB, PLAU, F2RL1, MIR155, SLC1A1, HOXB2, HSPD1, SLC1A3, KLK6, MTDH,
GRIK2, NPHS1, MT2A, CHRNA7, PTPN6, GHSR, STAT3, MT1A, TAC1, SIRPA, PCSK9, TERT, PSEN1, LRP2, RTN4R, TREM2, PITX3, GRM3, CALCA, COMT, GDF3, CIC, APLNR, CHKB, ITGB2,
SNCA, GCG, OPRM1, IL5, NFATC3, BDNF, ADAM17, MAD2L2, ABCA1, MMP9, IFNG, APOBEC3G, YWHAQ, GATA4, MYC, CD200, NT5E, POLG, SLC1A2, ITGAM, IFNGR2, KCNK3, IDUA, TP53, NFKB1,
BRAF, SYN1, ABAT, MTOR, GSK3B, CXCR4, MMP3, MKS1, TLR3, NCAM1, NLRP2, ACVRL1, C9orf72, IL1B, GNAQ, CCL2, APOE, CTF1, DRD4, DTNBP1, FUS, HLA-DQB1, CBS, CPT1B, TNFSF13,
BAALC, BRCA1, TARDBP, TNFRSF6B, CACNG2, CLDN5, ADAM10, ALG1, PLK2, MAPT, SMN2, ARSB, CXCL8, ABCB1, GRIN2B, SLC44A1, LEP, APP, MIR29A, CXCL12, BDKRB1, CD200R1, ACAN, ITGB1, MAPKAPK2,
CFH, MCAM, TJP1, SERPINC1, ATRX, SMN1
